Gene set: PMC2869029__F1
Species: Homo sapiens
Database: Harmonizome dataset PFOCR Pathway Figure Associations 2024
Description: Regulation of macrophage function in tumors: the multifaceted role of NFKB (Pathway Figure Optical Character Recognition, )
Study: PMC2869029
Link: https://pfocr.wikipathways.org/figures/PMC2869029__F1.html
Set type: pathway
Association: protein-pathway associations extracted from figures in published literature
Measurement: association by literature curation

Genes (16):
- ARG1 (arginase 1)
- ARG2 (arginase 2)
- CXCL10 (C-X-C motif chemokine ligand 10)
- IFNAR1 (interferon alpha and beta receptor subunit 1)
- IFNAR2 (interferon alpha and beta receptor subunit 2)
- IL1B (interleukin 1 beta)
- IL6 (interleukin 6)
- IRF1 (interferon regulatory factor 1)
- IRF3 (interferon regulatory factor 3)
- IRF5 (interferon regulatory factor 5)
- IRF7 (interferon regulatory factor 7)
- MYD88 (MYD88 innate immune signal transduction adaptor)
- SOCS3 (suppressor of cytokine signaling 3)
- STAT3 (signal transducer and activator of transcription 3)
- STAT6 (signal transducer and activator of transcription 6)
- TBK1 (TANK binding kinase 1)
